Organism: Caenorhabditis elegans
Source: Alliance of Genome Resources disease annotations
Evidence codes: IEA electronic annotation

Associated genes (5):
- dsh-2 (DiSHevelled related): implicated via orthology, IEA based on Dvl2 (Mmu)
- folt-1 (Folate transporter 1): implicated via orthology, IEA based on SLC19A1 (Hsa)
- let-19 (Mediator of RNA polymerase II transcription subunit 13): implicated via orthology, IEA based on MED13L (Hsa)
- mthf-1 (putative methylenetetrahydrofolate reductase (NADPH)): implicated via orthology, IEA based on MTHFR (Hsa)
- unc-52 (Basement membrane proteoglycan;Basement membrane-specific heparan sulfate proteoglycan core protein;Ig-like domain-containing protein): implicated via orthology, IEA based on Hspg2 (Mmu)

Further genes annotated to more specific terms (5):
lim-7 nep-1 nep-11 nep-23 nep-6

Disease: dextro-looped transposition of the great arteries
A congenital heart disease characterized by complete inversion of the great vessels where the aorta incorrectly arises from the right ventricle and the pulmonary artery incorrectly arises from the left ventricle.
Identifier: DOID:0060770
Synonyms: congenitally uncorrected transposition of the great arteries; congenitally uncorrected transposition of the great vessels; dextro-looped transposition of the great arteries 1; D-TGA; DTGA1; great arteries transposition
Parent terms: is a congenital heart disease
Child terms with annotated genes: double outlet right ventricle (5)
